Organism: Homo sapiens
Source: TFLink, small- and large-scale evidence

Targets (189):
CYP17A1, ZNF221, RIOK3, SLC27A5, NFIA, ZNF354B, AZIN2, CARD8, DDX11, AREL1, SF3B5, SUCLG1, G2E3, UBE2M, FMN1, FCGRT, CASTOR3P, NCLN, PSMD2, TMT1B, INTS14, SLC16A9, BROX, AKAP1, SRSF11,
EFCAB7, CTSA, PTCD3, ITPR1, PIGL, COL14A1, SEPTIN7, LRRC40, TPD52, MAPK8IP3, PARVA, COA1, ZNF765, INTS9, PSG4, S100A4, TIPE3, SEC14L1, DDX23, ATP2B4, NFIC, EXOC7, COL4A5, RSPH3, LRRC41,
ZDHHC19, SEC22B, GSTCD, CDC14A, TMEM62, SYCP2L, NEURL2, SLFNL1, HNRNPH2, TRDMT1, NSL1, PPP1R1A, PROCA1, SLC39A1, ADAP2, CTSK, ST6GALNAC4, KDR, CHRM3, SMIM26, GPR85, KIAA1217, MDGA1, UCK1, QTMAN,
S100A3, U2SURP, CCM2, TATDN3, DST, PDGFD, TBP, SCAF8, DUSP15, LMF1, FAM227B, ZBTB11, EXTL3, CD63, TCF7L2, MECOM, SCGB1D2, SLC35B1, AOC1, HMBOX1, RABGAP1L, SYNPO2, NDUFB2, MUTYH, PA2G4,
RANGAP1, PNLDC1, IQSEC1, RBMS3, ATXN7L1, RPA3, PLD2, POLR1A, FAF1, ZNF609, SNX1, DTD1, EIF4EBP2, MICB, TTLL9, BCL7A, RALGAPA2, PANK2, AIDA, U2AF2, CIAO2A, SERBP1, CACNA1A, GNG4, STXBP5L,
ZNF155, UTP6, IGF1R, GLA, ARHGEF1, DAB1, CADPS, LIPE, ZNF391, THSD4, DCLK1, HEXD, IPO4, EPCAM, CFAP74, R3HCC1, CDHR3, IFT46, GFY, BRME1, JCAD, COL4A6, EFNA5, RNF44, POMT2,
GAS7, TLE6, BIRC6, RFX7, FRAS1, TRIP4, COP1, DSTYK, SLC25A24, INTS12, SLC24A1, TEF, PDCD4, TEFM, GRIP1, DR1, DIPK2A, KRT40, GRAMD1B, FCRLA, TARS2, IMPDH1, TLCD1, SLC11A2, RBFOX3,
WDR11, SDCCAG8, XPNPEP1, ITGB3BP, AK2, SPTSSB, RUNDC3A, PCLAF, CDKN2C, DTWD1, OMA1, AK5, HDAC5, SHISA3

Transcription factor: ZNF41 (zinc finger protein 41)
